# Cervix carcinoma

Organism: Homo sapiens
Source: DisGeNET, all sources
Class: Neoplastic Process

Score 0.3 or more (5):
- TP53 (tumor protein p53)
- FGFR3 (fibroblast growth factor receptor 3)
- STK11 (serine/threonine kinase 11)
- KRAS (KRas proto-oncogene, GTPase)
- HRAS (HRas proto-oncogene, GTPase)

Score 0.1 to 0.3 (67):
- LTA (lymphotoxin alpha)
- HLA-DQA1 (major histocompatibility complex, class II, DQ alpha 1)
- LUCAT1 (lung cancer associated transcript 1)
- EXOC1 (exocyst complex component 1)
- AKT1 (AKT serine/threonine kinase 1)
- CCND1 (cyclin D1)
- BCL2 (BCL2 apoptosis regulator)
- CASP3 (caspase 3)
- CDKN2A (cyclin dependent kinase inhibitor 2A)
- CTLA4 (cytotoxic T-lymphocyte associated protein 4)
- CTNNB1 (catenin beta 1)
- CYP1A1 (cytochrome P450 family 1 subfamily A member 1)
- EGFR (epidermal growth factor receptor)
- ERBB2 (erb-b2 receptor tyrosine kinase 2)
- ESR1 (estrogen receptor 1)
- EZH2 (enhancer of zeste 2 polycomb repressive complex 2 subunit)
- FHIT (fragile histidine triad diadenosine triphosphatase)
- FOXM1 (forkhead box M1)
- GABRB1 (gamma-aminobutyric acid type A receptor subunit beta1)
- GSTM1 (glutathione S-transferase mu 1)
- GSTT1 (glutathione S-transferase theta 1)
- HIF1A (hypoxia inducible factor 1 subunit alpha)
- HLA-DPB2 (major histocompatibility complex, class II, DP beta 2 (pseudogene))
- HLA-DQB1 (major histocompatibility complex, class II, DQ beta 1)
- HLA-DRB1 (major histocompatibility complex, class II, DR beta 1)
- IFNG (interferon gamma)
- IL1B (interleukin 1 beta)
- IL6 (interleukin 6)
- IL10 (interleukin 10)
- MDM2 (MDM2 proto-oncogene)
- MMP2 (matrix metallopeptidase 2)
- MMP9 (matrix metallopeptidase 9)
- MTHFR (methylenetetrahydrofolate reductase)
- PIK3CA (phosphatidylinositol-4,5-bisphosphate 3-kinase catalytic subunit alpha)
- PIK3CB (phosphatidylinositol-4,5-bisphosphate 3-kinase catalytic subunit beta)
- PIK3CD (phosphatidylinositol-4,5-bisphosphate 3-kinase catalytic subunit delta)
- PIK3CG (phosphatidylinositol-4,5-bisphosphate 3-kinase catalytic subunit gamma)
- MAPK1 (mitogen-activated protein kinase 1)
- PTEN (phosphatase and tensin homolog)
- PTGS2 (prostaglandin-endoperoxide synthase 2)
- STAT3 (signal transducer and activator of transcription 3)
- TERT (telomerase reverse transcriptase)
- TGFB1 (transforming growth factor beta 1)
- TLR4 (toll like receptor 4)
- TNF (tumor necrosis factor)
- VEGFA (vascular endothelial growth factor A)
- VEGFC (vascular endothelial growth factor C)
- VIM (vimentin)
- XRCC1 (X-ray repair cross complementing 1)
- SMUG1 (single-strand-selective monofunctional uracil-DNA glycosylase 1)
- CADM1 (cell adhesion molecule 1)
- CD274 (CD274 molecule)
- TLR9 (toll like receptor 9)
- SLC19A4P (solute carrier family 19 member 4, pseudogene)
- PDXP (pyridoxal phosphatase)
- TCF7L1 (transcription factor 7 like 1)
- ADGRV1 (adhesion G protein-coupled receptor V1)
- MTDH (metadherin)
- RBM45 (RNA binding motif protein 45)
- HLA-DPA3 (major histocompatibility complex, class II, DP alpha 3 (pseudogene))
- MALAT1 (metastasis associated lung adenocarcinoma transcript 1)
- COL11A2P1 (collagen type XI alpha 2 pseudogene 1)
- MIR21 (microRNA 21)
- MIR34A (microRNA 34a)
- HOTAIR (HOX transcript antisense RNA)
- LINC01445 (long independently transcribed non-coding RNA 1445)
- H3P10 (H3 histone pseudogene 10)

Score below 0.1, mostly text-mined (1808):
PARP1, HLA-A, HLA-DPB1, IL1RN, NOTCH1, PAX1, TP73, CCNA1, HPGDS, FOXP3, MEG3, MIR126, FAS, BMI1, CDKN1A, DNMT1, EGF, HLA-B, PCNA, CXCL12, TP63, SOCS1, MACC1, MIR143, MIR155,
MIR214, MIR375, ATM, CCK, EPHB2, IL1A, IL17A, KRT19, MT-CO2, PVT1, TIMP2, UBE3A, RASSF1, GAS5, SLCO6A1, NEAT1, GSTK1, MIR145, MIR146A, MIR195, MTCO2P12, CD44, CHEK1, E2F1, IFI27,
IGF1, CXCL8, SMAD4, MAL, MMP14, MYC, NME1, POU5F1, MAPK3, PSMD9, RELA, SIX1, SLC2A1, SP1, SYT1, TAP2, UBE2B, CXCR4, ZNRD2, DCTN6, TMED7, GORASP1, WNK1, TAFA4, TICAM2,
MIR205, MIR424, POU5F1P3, POU5F1P4, CCR2, TMED7-TICAM2, H3P23, CASP8, CD28, CDH1, CDK4, CDKN3, COL11A2, ERCC1, FGF2, FOXO1, HGF, HMGB1, IGF1R, IGF2, IRF1, LGALS1, LGALS3, TACSTD2, NFE2L2,
NFKB1, RPE65, CCL2, PMEL, STIL, SKP2, SOX2, SOX9, SPP1, ZEB1, UVRAG, EZR, XRCC3, TNFSF10, CKAP4, SIRT1, ARHGAP24, BRIP1, MIR182, MIR20A, MIR203A, MIR93, COMMD3-BMI1, JAG1, ALDH1A1,
FASLG, STS, KLF5, CA9, CAT, DAPK1, EIF4E, ERBB3, FN1, FOLR1, FOS, MTOR, GABPA, GATA3, GSTP1, HSPA4, HTC2, IL2, IL4, JUN, STMN1, SMAD3, MET, MGMT, MMP1,
MMP7, MPO, MRC1, MUC1, NT5E, PGR, PKM, PRL, RAC1, RAD51, RARB, ST6GAL1, TAP1, TERC, TP53BP1, HMGA2, SOCS3, KL, ZEB2, HDAC6, YAP1, SPAG5, HPSE, KLRK1, SEC14L2,
PYCARD, ERAP1, IL17D, TUG1, CIP2A, VTCN1, IL17F, TWIST2, IL27, MIR107, MIR125A, MIR140, MIR142, MIR144, MIR150, MIR17, MIR200B, MIR206, MIR22, MIR23B, MIR27B, MIR29A, MIR31, MIR326, MIR361,
MIR497, CRNDE, CDKN2B-AS1, KLRC4-KLRK1, ACTN4, AMH, AMHR2, APEX1, XIAP, AQP1, AR, BDNF, CALCR, CALR, CDK1, CDH13, CDK5, CDKN1B, CISH, CCR5, CYP2E1, DNMT3A, DNMT3B, TYMP, EGR1,
EIF4G2, ELK1, ERCC2, ESR2, F2RL1, F3, EFEMP1, FGFR2, FLNB, FOSB, FPR1, G6PD, GJB1, GLI3, GSK3B, HLA-G, HMGA1, ID1, IGFBP3, IL12B, IL18, JAK2, JUNB, JUND, CD82,
KDR, KRT17, LCN2, MBL2, CD46, MLH1, MSI1, MTR, MTRR, MYBL2, NUCLEOLIN, PEBP1, SERPINE1, PDCD1, ABCB1, PIN1, PLAU, PLK1, PPARG, PPP2R1B, PRKAA1, PTGS1, RAF1, RBBP4, RRM2,
SDC1, ST3GAL4, SLC9A1, SLN, SOX1, TCF3, THBS2, TLR2, HSP90B1, TWIST1, NSD2, FOSL1, ARID1A, RECK, LGR5, USO1, IER3, KLF4, NHERF1, ABCG2, MFN2, SCO2, CTDSPL, NXF1, UBE2C,
TMC6, TPX2, DICER1, SETD2, STOML2, LAPTM4B, DIABLO, SLC12A9, SEMA6A, MRPL36, RUBCNL, CD276, MINDY4, MUC16, CTHRC1, TMC8, MIR10A, MIR124-2, MIR130A, MIR132, MIR139, MIR148A, MIR149, MIR15A, MIR18A,
MIR183, MIR187, MIR200A, MIR211, MIR221, MIR224, MIR27A, MIR34B, MIR337, MIR378A, MIR433, MIR494, MIR505, MIR506, UCA1, MIR574, MIR940, MICA, BLACAT1, NCK1-DT, NAT2, ABL1, ACP3, ACTB, ADCYAP1,
ALB, ALPP, ANGPT1, ANGPT2, ANXA1, ANXA5, AQP8, APRT, ATF1, AXL, BAX, BRCA1, BSG, C1QBP, CA12, CCNB1, CD34, CD36, CD38, CD40, CD47, CDC42, CDK6, CEACAM5, CEBPD,
CFTR, CHI3L1, COMT, KLF6, CRK, CRKL, CRP, MAPK14, CYP2D6, CD55, GADD45A, TIMM8A, DHCR24, NQO1, ATN1, EDN1, EPHA3, ERBB4, FANCD2, PTK2B, FEN1, FGFR4, FHL2, FOXC1, FOXC2,
FUS, XRCC6, GLI1, GPER1, GRN, GZMB, SERPIND1, HIC1, HK2, HLA-C, HLA-DOA, HMGB2, HOXA1, HOXA9, HOXA11, HOXC6, HSF1, HSPA5, HSP90AA1, ICAM3, IFNA1, IFNA13, CCN1, IL12A, IDO1,
ITGA6, KCNH1, KNG1, KRT14, LAMB3, LGALS9, LMX1A, EPCAM, SMAD2, SMAD7, MCL1, MCM2, MCM4, MDK, MAP3K5, MFAP1, MKI67, MMP13, MUC4, MYOD1, NCK1, NEDD9, NOTCH3, OGG1, PA2G4,
PRKN, SERPINF1, PEG3, PGD, POU4F1, PTPA, PRKAA2, MAPK8, PSG2, PSMA1, PSMB8, PSMD2, PTX3, RAB5A, RAD51B, RALA, RB1, RFC4, RNASE3, RNASEL, ROCK1, ROS1, RRAS, S100A9, ATXN1,
SERPINB3, SERPINB4, CCL22, SFRP1, SRSF1, SLC5A5, SLC6A8, SOX4, STAT1, STC1, STIM1, AURKA, TCF4, TCF7L2, TGFBR1, TGFBR2, THBS1, TIMP3, SEC62, TLR3, TNFRSF1B, NR2C2, TRAF6, TSG101, TTR,
TYMS, VCP, VHL, WNT10B, WNT11, XIST, XRCC2, YY1, ZIC2, MZF1, PRDM2, PAX8, IL1R2, AIMP2, TFPI2, SOX14, PPM1D, API5, STC2, BECN1, TNFRSF11A, TNFRSF10C, NRP1, GGH, PROM1,
TSC22D1, NR1I2, TIMELESS, MBD2, MTA1, PTTG1, PDLIM7, CD83, SLIT2, PLAA, RECQL4, GRAP2, QKI, AIM2, ROCK2, GDF15, BAG3, APOBEC3B, MDC1, KEAP1, MELK, HS3ST2, KIF20A, BCAP31, TRIM28,
PLIN3, MSLN, NDRG1, RACK1, PIAS3, CFDP1, TACC3, AGR2, AHSA1, TRIM3, PDPN, SPINT2, KHDRBS1, KLF1, PPP1R13L, PGRMC1, BLCAP, PRSS21, BTG3, COPS6, IL24, WIF1, TBC1D9, USP22, SASH1,
SIRT3, TRIM29, TNFAIP8, POU2F3, RNF19A, POLDIP2, DGCR5, FBXL5, GREM1, DKK3, IL37, HTRA2, UHRF1, NOP53, GEMIN4, IER5, GOLM1, WT1-AS, NOL7, IL23A, WWOX, DCUN1D1, SYTL2, HCFC1R1, SLC52A1,
RIF1, FBXW7, MCM10, KDM3A, MYDGF, AKIP1, ACKR3, PBXIP1, SLC46A2, ZNF350, SOX17, AKTIP, TBL1XR1, NANOG, TET1, PPP1R2C, AKNA, TXNDC5, HAVCR2, SNHG12, TSLP, FOXQ1, TP53INP1, TMEM132D, MSI2,
TIPE1, OR2AG1, ZEB1-AS1, HOXA11-AS, CASC2, IFNL3, H19, DLX6-AS1, LINC01193, CYCSP38, KMT5A, TUSC8, LINC00511, HAGLR, MIR100, MIR106B, MIR10B, MIR127, MIR137, MIR152, MIR196A1, MIR199B, MIR204, MIR217, MIR25,
MIR26B, MIR29B1, MIR29B2, MIR30A, MIR96, MIR331, MIR335, MIR338, MIR381, MIR383, MIR425, MIR429, MIR409, MIR485, MIR491, MIR146B, MIR193B, MIR499A, MIR503, MIR484, MIR486-1, MIR205HG, CERNA2, MIR411, MIR590,
MIR605, SNHG4, HULC, OIP5-AS1, TDRG1, MIR758, MIR454, MIR374B, MIR543, MIR944, ZNF667-AS1, CD24, MIR1297, MIR2861, MIR466, LINC00958, TTN-AS1, CCAT1, SNHG16, SOX21-AS1, TMPOP2, PTCSC3, SNHG14, CCEPR, SERPINA3,
ABCA4, ABL2, ACTL6A, ACVR1, ADAM10, ADAR, ADH1C, ADM, AGER, NR0B1, AIF1, AKT2, ALK, ALPI, ANPEP, ANXA2, ANXA6, APC, APEH, BIRC2, BIRC3, APOB, ARF1, RHOB, RHOC,
ARHGAP1, PHOX2A, ASTN1, ATIC, ATP7A, ATR, BAG1, BCHE, BCL2A1, BCL2L2, BCYRN1, BDKRB2, BHMT, BMP4, BMP7, BNIP1, BNIP3, FOXL2, BRCA2, VPS51, CA2, CA11, SLC25A20, CASP7, CASP10,
CAV1, RUNX2, CCNA2, CD80, ENTPD1, CD53, CD68, ADGRE5, CDC6, CDC20, CDC25A, CDC25C, CDK2, CDK7, CDK9, CDKN2B, CDX1, CEBPA, CEACAM3, CEACAM7, RCC1, CHRNA4, CKB, CKS2, CLCN3,
CLU, CMA1, CCR6, CNR1, SLC31A1, COX8A, CPE, CPOX, CREM, CRH, CRIP1, CRYZ, CSF1, CSF1R, CSN2, CSRP1, CTAG1B, CCN2, CTSB, CTSG, CTSL, CTSS, CYBA, CYBB, CYP1B1,
CYP19A1, DAB2, DAP, BRINP1, DCK, DCN, ACE, DDT, DDX5, DHX9, DEFB4A, DLX1, DNM2, DPH1, HBEGF, DUSP3, DVL1, E2F3, ECM1, EFNA2, EGR2, EPHA2, EIF4A1, ELF1, ENG,
ENPEP, EPAS1, STOM, EPHB6, EPHX1, EPO, EPS8, NR2F6, ERCC4, ERCC5, ESRRA, ETS1, ETS2, FABP4, FABP5, FANCA, FANCC, FANCF, FBP1, FCGR3A, FOXG1, FOXF2, FOXD1, FOXO3, FLG,
FLT1, FLT3LG, FLT4, FRA8C, FRA11A, FRK, FRZB, FSHR, FTH1P3, FZD2, GAPDH, KAT2A, GCNT2, GFI1, GH1, GHR, GPC3, GLB1, GLI2, GNA12, GNAO1, GOT1, SFN, CXCR3, GPX2,
GPX3, GRB7, NR3C1, PDIA3, GSN, GSTM3, HCFC1, HDAC2, HGFAC, MNX1, HLA-DQB2, HLA-E, HMGB3, HMMR, HMOX1, NR4A1, FOXA1, FOXA2, HNRNPA1, HNRNPA2B1, HOXA5, HOXA13, HOXB@, HOXB2, HOXB7,
HOXB8, HOXC8, HOXC10, HOXD@, HOXD9, HP, HPGD, HPN, AGFG1, HSPB1, HSPB2, IAPP, ICAM1, ID4, IFIT1, IFNA17, IFNB1, IGF2R, IGFBP5, IL1R1, IL1RAP, IL4R, IL6R, IL6ST, IL7R,
CXCR2, IL13, IL16, ILF2, INHA, CXCL10, IRF3, IRF6, ITGA2B, ITGA4, ITGA5, ITGA9, ITGAV, STT3A, ITPR3, JAK3, KCNA1, KCNK3, KISS1, KLK1, KPNB1, KRT13, L1CAM, RPSA, LBR,
LDHA, LDLR, LEP, LGALS7, LIF, LIG1, LIG4, LIPA, LNPEP, VWA5A, LOX, LOXL2, CYP4F3, LTBP3, LYN, MAP2, MBNL1, MCM5, MCM7, MDM4, MECP2, MEF2D, MAP3K3, MEN1, MEST,
MELTF, SCGB2A2, MICB, MAP3K11, MMP11, MMP15, MPG, MYO1B, MSH2, MST1, MSX1, MSX2, MMUT, MUTYH, MYL5, NBN, NDUFB8, NDUFS6, NELL1, NEUROD1, NFATC1, NFKBIA, TONSL, NKX6-1, GNE,
NNMT, NOS1, CCN3, NPAT, NPM1, NPTX1, YBX1, NR4A2, OCA2, OGN, OPCML, OSBP, P2RX7, REG3A, PAX2, PAX3, PBX3, PC, PDK1, PECAM1, SERPINA1, PLA2G4A, PLG, PLOD2, PLP2,
PLSCR1, PLXNB1, PML, PMS2, POLR2E, POU2F1, POU3F3, POU5F1B, PPARA, PPBP, PPIA, PPP1R1A, PPP1R7, PPP3CA, PRKAB1, PRKCD, MAPK6, MAPK10, MAP2K3, MAP2K7, PRLR, LGMN, MASP1, KLK10, PSEN1,
PSG5, PSMA7, PSMB4, PSMB9, PSMB10, PSMC1, PSMD4, PTBP1, PTCH1, PTGER3, PTGER4, PTK2, PTK6, PTK7, PTN, PTPN6, PTPN9, PTPN11, PTPN13, PTPN14, PXN, RAD21, MOK, RAD52, RAP1A,
RAP2B, RARA, PLAAT4, RASA1, RASGRF1, RBBP6, RBL1, RBP1, REN, REV3L, RNASE4, RNH1, ROBO1, ROBO2, RPS6KB1, RPS12, RPS19, S100A1, S100A4, S100A7, S100A11, S100B, SATB1, SCN1A, SCN8A,
CCL7, CCL16, CCL19, CXCL6, CXCL5, SDHA, SDHD, SEL1L, MAP2K4, SFRP2, SFRP4, SRSF3, SGK1, SIAH1, ST3GAL3, SIM1, SLC1A5, SLC6A6, SLC16A1, SNAI2, HLTF, SMARCA4, SMN1, SMN2, SMS,
SNAI1, SNCB, SNCG, FSCN1, SOAT1, SOX11, SPARC, SRF, SSRP1, ST14, STAT2, STAT5A, STAT5B, STAT6, SYK, MAP3K7, TAPBP, TAT, TBP, HNF1A, TCF7, TRBV20OR9-2, TDO2, PRDX2, TERF2,
TFRC, THBD, THBS4, THOP1, KLF10, TIAM1, TIMP1, TKT, TM7SF2, TNFAIP2, TOP1, TPM1, CRISP2, TRAF3, TRIO, TUFT1, TNFRSF4, TXN, TYRP1, UBB, UBE2E2, UCHL1, UGCG, NR1H2, VDR,
WEE1, WNT2, WNT5A, WNT6, WNT7A, WNT2B, XPNPEP2, XPO1, XRCC5, YWHAZ, ZFP36, ZNF84, USP7, DEK, SLC39A7, SEM1, PSCA, MFAP5, KMT2D, ALX1, TCL1A, MIA, NCOA3, NRIP1, ESS2,
SMC1A, TKTL1, AXIN1, BAP1, CDC7, FZD4, FZD7, SPARCL1, TAGLN2, NR0B2, UTF1, CUL4B, GEMIN2, PIK3R3, ELP1, IFITM1, CBX4, PDLIM4, RUVBL1, PLPP1, EIF4EBP3, AKR1C3, NUMB, EIF3A, EIF3F,
SRSF9, B4GALT3, ABCC3, NOL4, URI1, RIPK1, TNFSF14, TNFSF9, ADAM9, RAB11A, TNFRSF6B, SNAP23, TNFRSF10D, TRIM24, IL18R1, BANF1, INPP4B, NRP2, CFLAR, CCN4, AKAP4, ASAP2, ARHGEF7, SPHK1, BCL10,
MBD4, P4HA2, RPS6KA4, HSPB3, LIMD1, CDKL2, SEMA5A, SPAG9, SLC13A2, CLDN6, CLDN1, LATS1, SLC16A4, SLC16A3, AIFM1, ATG12, EXO1, SCAF11, LPAR2, MTA2, UBE2L6, CACNA2D2, STK17A, SOCS6, TRIP4,
CD163, NHERF2, ADIPOQ, COX5A, MAP4K4, TBPL1, EI24, TRAF4, ISG15, CTR9, PPIP5K1, KDM4A, NUP93, RAB11FIP3, DCAF1, KMT2B, RASSF2, EIF4A3, RBM19, SLC12A6, ZBTB33, BCL2L11, FRAT1, CHAF1A, PARP2,
ABCF2, LRPPRC, EBI3, WASF2, RBM5, SPRY1, SPRY2, ABCC4, LILRB2, PAK4, DLEU1, B3GNT3, TUBA1B, SYCP2, NDC80, BASP1, PRMT5, GPNMB, CLEC10A, HOXB13, ENOX2, SEMA4D, SEMA3C, MYBBP1A, KAT5,
NEBL, ATG7, RNASEH2A, LAMTOR5, CCT4, TXNIP, POSTN, IGF2BP1, CTCF, POLD3, MASP2, GIPC1, NES, PLK2, SRSF10, ZNF268, SEPTIN9, HCP5, MRPS30, LYVE1, PAPOLA, PRDX3, RAB40B, CCNI, METAP2,
TMSB15A, TENT4A, PRDM5, CEP43, POLI, KLK8, RASSF8, ZHX1, SLC6A14, PDAP1, TUSC2, MGLL, DNAJC8, MLXIP, CARD8, SIRT2, KIN, NT5C2, KDM2A, CEP131, SMC5, ARL6IP1, RRS1, FBXW11, PUM2,
SF3B1, ICMT, BRD4, CBX7, SUZ12, MTREX, SRRM2, ZNF281, MAPK8IP2, LPAR3, PRG1, CASP14, FAM215A, SH3BP1, LDOC1, SNHG1, KIF4A, RAB3GAP2, SLC39A6, BRMS1, PART1, LETMD1, TIPARP, CHTOP, SZRD1,
PRPF31, PTTG3P, GNL3, CNNM3, CKAP2, MLH3, LAMP3, FOXP1, BBC3, AGO2, SALL3, AHDC1, RBMS3, UBE2S, MCAT, REM1, RGCC, MCTS1, ATAD2, DROSHA, MYLIP, BRD7, PRSS50, DNMT3L, ERO1A,
EFEMP2, ADGRE2, KCNIP1, PIK3R4, TAX1BP3, RRM2B, SYCP3, ASAP1, ASCC1, NDUFA13, MLXIPL, ANGPTL4, ING4, LINC00328, CKLF, NUSAP1, MARCHF2, RXFP3, TLR8, ZBTB7A, REV1, RHCG, SFMBT1, TRIAP1, NCKIPSD,
SIRT7, RAB14, KLF13, RTRAF, GINS2, CMPK1, ATP8A2, GALNT7, SPA17, RIPK4, WNT4, CPVL, DLL4, EGLN1, INO80, RAB39A, XAF1, TRIM44, AHI1, TRPM7, APTX, ESRP1, DPP8, ST7L, CASZ1,
PINX1, MARCHF1, ANKRD40CL, PID1, FKBP14, ARHGAP17, FANCL, CDCA8, MTPAP, CEP55, GOLPH3L, TRIM62, VPS53, CCDC91, LARP6, ZNF331, YOD1, OTUD5, NLRP2, ZNF692, URGCP, NBPF1, CHFR, AP5M1, CCAR1,
MBD5, HDAC8, DEFB103B, PRMT8, EIF5A2, PNO1, SMYD2, MEPE, ATXN7L3, AKR1B10, TWSG1, PLAAT1, PAK5, SALL4, GFOD3P, CBX8, SCYL1, NDRG2, REXO1, GATAD2B, HECW2, MIB1, ARRDC3, PCDH10, MRTFA,
NCOA5, LZTR1, JAM2, AFAP1, APOBEC3G, HPSE2, CELF6, PCGEM1, LHPP, SEMA4A, ROBO3, RHBDF1, ZMAT3, ARAP3, MARCHF7, PAPOLG, MLVI4, RHPN1-AS1, CENPM, FTO, BRCC3, FSD1, HMBOX1, NDNF, RHBDF2,
ZNF671, GRHL2, LRRC8E, ASRGL1, RNF34, ITPKC, COASY, ITIH5, CLPTM1L, YIPF5, SPRY4, ST6GALNAC5, SHARPIN, EMC6, CCDC3, SESN2, CALN1, JAM3, LONP2, FSD1L, MAGT1, RPAIN, ELOF1, MAK16, SPZ1,
CCDC54, AFAP1-AS1, LINC00467, FOXD2-AS1, ADO, ATAD1, RITA1, AJUBA, SNHG7, GFM1, KLC4, IL33, CCDC34, WDR20, FOXP2, CYTOR, NACC1, SLC52A3, TMEM54, CMTM5, ANIB1, LRG1, ZG16B, CYB5D2, OSCP1,
CMPK2, ZFP42, CIBAR1, PIP5KL1, FUNDC1, S100A16, DEFB104A, PIWIL4, LINC00052, ILF3-DT, ZNF582, PPP1R1C, AMOTL1, FEZF1-AS1, PLPPR5, DDX53, ADAMTS18, ZBTB7C, PRSS55, HIPK1, MTLN, MED19, LTO1, MARCHF8, SKA3,
LINC00518, CTAG1A, MSRB3, MIR9-3HG, IS1, SBF2-AS1, GATC, HNF1A-AS1, SLC13A5, CAVIN1, ZSCAN1, LYPD5, LINC01305, PNPLA1, SACK1H, TMSB15B, TRIM59, ZAR1, MYPOP, STING1, LHFPL4, FEZF1, CSAG3, VHLL, ST20,
BCAR4, TOB1-AS1, CASC15, RASA4CP, LINC01194, MIRLET7B, MIRLET7D, MIR106A, MIR122, MIR124-1, MIR130B, MIR134, MIR136, MIR141, MIR15B, MIR181A2, MIR186, MIR192, MIR197, MIR200C, MIR210, MIR212, MIR215, MIR218-2, MIR223,
MIR26A1, MIR296, MIR299, MIR301A, MIR302A, MIR30D, MIR30E, MIR32, MIR320A, MIR7-3, MIR99A, MIR99B, DEFB103A, LHX8, ZFAS1, MIR133B, MIR135B, MIR148B, MIR324, MIR328, MIR330, MIR340, MIR346, MIR367, MIR376C,
MIR370, MIR372, MIR373, MIR196B, MIR377, MIR379, BDNF-AS, DEFB104B, MIR449A, MIR362, MIR20B, MIR202, MIR492, MIR432, MIR498, MIR519D, MIR522, MIR501, MIR502, LINC01128, LINC02604, MNX1-AS1, NORAD, LINC00273, LGALS7B,
PAX8-AS1, SNHG20, MIR421, MIR449B, MIR573, MIR600, MIR613, MIR618, MIR620, MIR625, MIR630, MIR638, MIR641, MIR92B, MIR655, MAFIP, DNLZ, STXBP5-AS1, SYS1-DBNDD2, MIR802, SNORD111B, VTRNA2-1, MIR744, MIR877, MIR665,
MIR216B, MIR874, MIR889, TMPO-AS1, CALML3-AS1, TRAP, TPT1-AS1, CASC11, TMEM238L, DEFB4B, MIR1284, MIR1246, MIR1266, MIR664A, MIR1202, MIR4262, LINC00673, MIR374C, MIR3941, MIR3666, LINC01133, GAS5-AS1, DSCAM-AS1, OCLN, PCAT6,
CASP12, GIHCG, DLG1-AS1, MIR4636, MIR4784, MIR4778, MIR4429, SPRY4-IT1, NNT-AS1, PCAT1, FALEC, PANDAR, NPTN-IT1, CCAT2, CASC9, LINC01535, EPIST, PCBP2-OT1, MIR6852, MIR6857, MIR8075, MIR6893, GHET1, CSAG2, IRAIN,
DDN-AS1, LINP1, LOC110806263, GPC3-AS1, LOC112543491, LNCRNA-ATB, H3P45, H3P40

UMLS: C0302592
